Organism: Mus musculus
Source: TFLink, small- and large-scale evidence (part 2 of 6)

Targets, continued:
Cox4i1, Adamtsl3, Gm15737, Rad50, Slc25a38, Mnd1, Csf2, Arl1, Cyp2e1, Rgma, Akr1b8, Scrg1, Adam23, Sptbn1, Phf11a, Zbed4, 8030441M13Rik, Cd27, Btnl9, Dnajc24, Pou4f2, Pappa, Tut1, Lsr, Ska2,
Dusp12, Tbata, Mthfsd, Srpk3, Ppp4r1, Dbil5, Kansl3, Sirpb1c, Kcna3, Col2a1, Pola2, Arhgef3, Arsk, Vti1b, Gcn1, Igf1r, Sct, Cdkn1a, Gm14214, Chmp2a, Ghr, Slc43a3, Ca9, Mphosph9, Stip1,
Ptprcap, Mpnd, Mrpl50, Commd9, Pnpla5, Lce1a1, Ralgapb, Mxra7, Plppr4, Or2r3, Mesp2, Wfdc6a, Cyb5r4, Dppa5a, Hmcn2, Fech, Vmn1r69, Csnk1d, Dpm2, Rptor, Srsf2, Rab8b, Poll, Spr, Rnf10,
Lax1, Nfam1, Srebf2, Hspb9, Or5b105, H2-Aa, H2al3, Ccnd2, Rerg, Mrps28, Cntrob, Zcchc8, Qrich2, Bend5, Tnfsf4, Lix1l, Itih5, Pex11b, Cd200l1, Crh, Fbln2, Zfp936, Or9s27, Oaz2, Mb21d2,
Exosc3, Jup, Adgrg2, H2bc1, Dcakd, Uck2, Nxnl2, Rps2, Or2n1e, Ccl9, Ccdc43, Ccn2, Gsta2, Chac2, Or2a51, Nme1, Pde4b, Cthrc1, Ly6e, Nalcn, Sorcs1, Bhlhe22, Atg12, Dele1, Pus1,
Smchd1, Cacna2d1, Cacnb1, Hcn4, Or10a3m, Champ1, Keg1, Rpl41, Dennd1c, Glb1l3, Ttll1, Slc2a9, Scel, Dnase2a, Vps52, Gorab, Pik3r6, Acsl4, Sun5, Dph3, Dcun1d3, Pigh, Tmod2, Adhfe1, Tmem40,
Srebf1, Slc5a9, Slc9b1, Slc17a6, Mansc4, Ppip5k1, Ighv1-52, Metap2, Lhx1, Ccdc69, Hs3st1, Gins3, Cfap298, 1700067P10Rik, Rhbdd1, Lrrc41, Sprr1a, Trav21-dv12, Trim10, Otos, Klrb1, Hacd3, Ushbp1, Slc39a9, Mrpl36,
Eddm13, Bnip1, H1f10, Gsdma2, Bpifb5, Mmgt1, Or5m10b, Lipi, Ccl12, Ltbp4, Pgap1, Panx3, Zscan25, Nhlrc4, Frmd5, Or52i2, Sectm1a, Traj16, Pygo2, Med6, Abi3bp, Pum3, Adh7, Rhobtb2, Basp1,
Clcf1, Gpr34, Cdyl2, Tmem132c, Ptgr3, Ranbp10, Chrm3, Cpd, Actr5, Fndc7, Gm20481, Dnai2, Wdr83os, Lrfn5, Kcnf1, Rab11fip3, Arg1, Akr1cl, Iqank1, Tcstv1a, Gtpbp8, Leg1, Dcbld1, Chrna7, Nek9,
S100a13, Gm10577, Bod1, Pigk, Zfp605, Adgra2, Ighv1-66, Snx21, Mafg, Umodl1, Spmap2, Smim40, Slc1a5, Rnf39, Adm, Rps9, Atg4a, Pgap4, Entrep2, Mrgpra9, Or52z12, Wwp2, BB014433, Lhpp, Wdr76,
Or2h2b, Ctbp2, Nob1, Iqcc, Alkbh7, Il12a, Herpud1, Cfap20dc, Zar1l, Serpinb9e, Gfod2, Arhgap17, Fbxl13, Ankrd46, Pabpn1, Dnajb8, Ptchd3, Cep131, Kin, Wsb2, Zbtb46, Il24, Trav23, Nfkb1, Cox8c,
Rbck1, Rps14, Arhgdib, Ly6g5c, Idh3g, Klk8, Sipa1l1, Il5ra, Neu4, Lims1, Hspa12b, Vars1, Sertad2, Nrde2, Tex30, Bnipl, Prrt3, Tas2r143, Tmem33, Eno2, Cdr1, Coro2a, Lbx2, Stag2, Kdm5a,
Elmo2, Acp3, Pi4k2a, Ptprg, Lingo1, Gpr21, Ankrd63, Necap2, Arhgap6, Amigo2, Samsn1, Zc3h12c, Ighv1-74, Nono, Alyreffm1, Sh2d7, Slc36a2, Fto, Atp6v1a, Grem1, Slc35g2, Clstn1, Shf, Lrrfip2, Zfp74,
Zfp821, Dgkz, Or8k16, Gucy1b2, Id4, Sod1, Vax2, Map7d2, Astl, Nppb, Blm, Xkr5, Rpl17, Serinc3, Pde6g, Ptpn6, Mtdh, Mlycd, Zdhhc16, Mxd1, Gm5617, Hs6st1, Anapc5, Drc11, Krtap5-5,
Slc39a3, Bmp8a, Dmd, Ubqln2, Ncor2, Ahnak2, Clec1a, Strip2, Abhd13, 1700109H08Rik, Trim15, Pimreg, Plekhm2, Traj32, Cbarp, Bcat1, Mc1r, Foxp4, Braf, Klhl9, Or8k3b, Olfm2, Fcf1, Slc49a4, 9030624G23Rik,
Vmn1r200, Rarg, Nrg2, Rsbn1l, Rfc4, Krtap15-1, Gm11084, Hoxa10, Ubiad1, Rnf145, Vmn1r179, Fmn2, Tchhl1, Synpr, Zzef1, Echdc1, C4bp, Irgc, Ints6, Slc8a1, Pikfyve, Slc39a8, Btbd3, Avl9, Faf2,
Zfp683, Rps11, Serpinf1, Or8g20, D630036H23Rik, Ipo8, Traj17, Crls1, Plin3, Slfn8, Limd1, Krt13, Negr1, Arxes1, Gadd45gip1, Foxp3, Uqcrfs1, Nsg1, Ypel4, Rad21, Mzb1, Eif1b, Dsg4, Mup18, Ascl5,
Lgr4, Sgpl1, Plxnb1, Gm20503, Sppl2a, Pcnx4, Atp6v1e1, Rpl8, Ptgir, Gipc3, Trappc6a, Nox1, Bicral, Epb42, Nr1h5, Atad1, Tm6sf1, Borcs5, Brpf1, Igkv5-39, Rdh16f2, Otud7a, Tmem163, Ppp2cb, Urb2,
Zbtb11, Hoxd10, Egln3, Mrpl44, Rcan3, Tas2r136, Mrps30, Knl1, Mospd3, Csf2rb2, Srp72, Fbp2, Htr2c, Ggt6, Fmr1, Spef2, Or4f52, Fam163a, Nat8f3, Fmc1, Hlf, Ngef, Fgf5, S100a10, Il11ra1,
Cep120, Reps1, Arid1b, G6pc2, Ube2e2, Stim1, Insyn2a, Sap30, Nkpd1, Slc5a6, Or4c3d, Scml2, Ubr1, Oaz1, Ube3c, Exoc7, Or4g7, Apbb1ip, Acsbg1, Ube2z, Rbbp5, Trbj1-5, Slc4a10, Ovgp1, Limk2,
Ncoa7, Dtd1, Ccdc54, Tm2d1, P2rx3, Chchd3, Cep20, Zfp868, Cpa4, Capn11, Mrpl35, Or6c33, Rem2, Daxx, Cplx3, Top6bl, Naf1, Rhog, Nefm, A630010A05Rik, Slc66a3, Aco2, Or51l14, Cngb1, Or52a24,
Trav3-4, Psd, Trav2, Haspin, Atg7, Prkacb, Zfp11, Wtip, Mkln1, Cpne9, Gm43517, Stxbp5l, Iqcf5, Rassf1, Pex5, Snrnp48, Ighmbp2, Syn3, Zfp260, H2-M10.1, Gm43720, Crybg2, Tma16, Hrc, Pdcl2,
Fmo5, Spata31d1d, Foxq1, Iqcf1, Ces1e, Myb, Trav6-7-dv9, Lrrc10, Igkv2-137, Tll2, Tafa4, Sertm1, Enam, Gm4847, Usp36, Nxn, Mrps18c, Sln, Ccdc163, Map2k6, Or5ac25, Glg1, Tmem108, Gbp11, Clec11a,
Zranb2, Kcnn3, Gm11116, Or52s19, Taar2, 4930583I09Rik, Chkb, Terf1, Bgn, Defb26, Gabpb2, Utp6, Dst, Bcl11a, Higd1c, Mst1, Nr2f2, Cdsn, Or10d3, Taar5, Jam2, Ifi203, Fcor, Gpr37l1, Exoc1,
Srsf12, Clec2g, Tmem232, Mpig6b, Ogg1, Trabd, Tmem45a, Trp53, Clca3a1, Nadk2, Cacng4, Fam168a, Defb28, Snx4, A630095N17Rik, Lyg1, Zfp12, Lig3, Zfp992, Vps72, Sdcbp, Taf9b, Gm3468, 4930519G04Rik, Vmac,
Bbip1, Fhod1, Zfp426, Ivl, Fam89a, Trex1, Tpbg, Prl2c1, Ranbp6, Clvs1, Thnsl1, Rbm18, Spin4, Kifap3, Robo1, Vwa3b, Cd300a, Samd1, Kcnc3, Pigv, Ift25, Zfp108, Slc9c1, Rhot1, Pcdhac2,
Tmem278, Neurl3, Lce1h, Unc5cl, Flad1, Cox7c, Pax8, Gm815, H2ac10, Tgds, Zfp1007, Igfbp7, Tmem255b, Tex13c2, Or12k7, Abca14, Slc16a1, Clptm1l, Synpo2, Gng12, Rprd1a, Krtap2-22, Erich2, Prpf31, Samd15,
Hoxb5, Akirin1, Bckdhb, Psmd7, Hook2, Ptpn11, Alkbh1, Kat8, Ncstn, Zc4h2, Uchl4, Chsy3, Hoxb13, Gli3, Slc12a8, Ifi211, Cdr2, Psmd9, Serpina3g, Ano5, Mbnl3, Klf11, Def8, Mbip, Runx3,
Wfdc5, Lin7a, Musk, St18, Gm42420, Nvl, Gys1, Stk33, Retreg2, Snx24, Ighv7-1, Hsd3b5, P2rx7, Ppp5c, Ubap1, Zbtb44, Cers1, Cd14, Pdpn, Mcm4, Pym1, Foxn4, Magi2, Ccdc110, Farsa,
Cst7, Dennd2b, Taf8, Grm6, Asic4, BC030500, Traj19, Slc10a6, Acsm2, Traj48, Elovl5, Gm42791, F8a, Casp1, Dhdh, Ppard, Sel1l2, Lcn5, Il22, Igkv14-130, Pla2g1b, Cacnb4, Fam78b, Upp1, Slc50a1,
Lingo2, Nop58, Trpv4, Wdr81, Itga2b, Smn1, Or10q1b, Dars2, F2rl1, Slc13a2, Sf3b4, Armcx1, Septin12, Clec2m, Gpr61, Myoc, Epc1, Zkscan1, Btn1a1, Akap13, Foxn1, Mrgbp, Acvr1b, Rpe, Kiaa0895,
Selenbp2, Psmb9, Gm5148, Gm10803, Arr3, Map2, Rab3a, Timm23, Rdh9, Scg3, Fscn1, Rtl8c, Cartpt, Pdap1, Repin1, Cdk5rap1, Cadm2, Gm5627, Pcdhb16, Stat5a, Ppm1n, Iqgap3, Rbm12, Mmp19, Fbll1,
Crygd, Rabep2, Megf6, Pcnt, Lyzl1, Tas2r115, Lhx8, Tbx18, Rsbn1, P2ry13, Or2w1, Cd37, Gprasp3, Crtc1, Rpl22, Wdr95, Ly6g, Ggnbp2, Pcmtd1, Gm16181, Or2a52, Cdc123, Egflam, Bmp1, Ahnak,
BC016579, Phgr1, Cdc25c, Klra2, G6pc3, Spata31d1c, Il2rg, Treml4, Golga1, Bcor, Kdm4a, Zfp791, Dcaf13, Cyp2d12, Gm42688, Anln, Polh, Slc25a10, Psmb4, Rfxap, Por, Gm5084, Angptl3, Hspb7, H2-M3,
Gdap1, Zfpm1, Cnksr3, Mtm1, Ssh1, Trim17, Fkbpl, Fbxw5, Dxo, Rpap2, Ticrr, Cyfip1, Tuba3a, Ctps2, Srp68, Ly6d, Tmem50a, Acoxl, Dll3, Pask, Or56a5, Col6a5, Tbxa2r, Dnai1, Ssrp1,
Cbr3, Alkbh8, Tmem215, Vav3, Tm9sf3, Tmem184a, Csta3, Nxf2, Mdm2, Exd1, Abcf2, Hpdl, Khdrbs1, Sos2, Vmn2r91, Pde8b, Arhgap8, Cyp4x1, Spata1, Ing1, Rpl9-ps6, Ighv8-12, Kctd1, Amer3, Il22ra2,
Tor1aip1, Rbp4, Rbm17, Mmp1b, Nherf4, Iqgap1, Hivep1, Tpsg1, Larp6, Morf4l1, Scn4a, Zfp106, Rabggta, Krtap28-13, Cdk4, Dexi, Dmwd, Ssr2, Tmsb4x, Khdc3, C2cd5, Tomm5, Bud23, Ccdc17, Ddo,
Prn, Trbj1-3, Arih2, Dna2, Tmt1a2, Aebp1, Gm26620, Mier1, Cdh17, Gulp1, Gm21992, Etnk1, Defb8, Wfdc12, Syt1, Tmem179, Slc5a4a, Uba52, Ndufc1, Mtnr1a, Ksr1, Slc35d1, Oas1f, Clpx, Pm20d2,
Kcnj4, Or9g19, Bola3, Dpys, Fn3krp, Ccdc116, Slc41a3, Mkrn2, Hdac6, Trbj1-7, Hnrnpdl, Psmd11, Vmn1r65, Ifitm5, Clcn5, Zscan5b, Or13a24, Fkbp6, Hyal5, Rpia, Ikzf5, Klk1b4, Nup43, Dync2i1, Cox14,
Rmp64, Slc44a4, H2ac6, Prox1, Mafa, Aldh1a2, BC024978, Sh3glb2, Chga, Tmed4, Etnppl, Slc35h1, Prickle4, Mgl2, Trpc4, Ptchd1as, Sla2, Slco1a7, Vwa5a, Sh3bgrl, Defb3, Slc6a16, Spag17, Gstm3, Tmem151a,
Gm10308, 2410002F23Rik, Shroom4, Adam1b, Cnmd, 2010106E10Rik, Smim12, Hnrnpa0, Rps6ka2, Flcn, Lrrk1, Pfkl, Mog, Mb, Ccdc121, Oxtr, Serpinb10, C7, Mtco1, Hes6, Clca4b, Chuk, Chad, Cyct, Zfp442,
Tgtp1, Pick1, H2ab2, Mgst1, Grhl3, Smim31, Serpinc1, Kcnq3, Lilra5, Ceacam5, Pcdhb7, Meig1, Fibin, Myh7, Plscr2, St14, Gnl3l, Cyp4a29, Phospho2, Nol4, Ch25h, Duoxa2, Med11, Serpinb6e, Fam151a,
Slc24a4, Add1, Krtap9-5, Nmnat1, Birc6, Tgm6, Btd, Lif, Nprl3, Klhl14, Abt1, Slc39a4, Nell2, Nt5c1a, Krt222, Rnf139, Sfpq, C1rb, Kantr, Cyb5r3, Smap1, Ptp4a3, Psmg2, Runx1t1, Mdga2,
Ascc1, Vwa3a, Gata3, Zw10, Ppp1r17, Pabpc4, Ric3, Map3k14, Zfp235, Fam222a, Gstm1, Gk2, Ccdc25, Rita1, Nt5c, Ctsl, Apod, Ndufb5, Psmc5, Lrrn3, Dnmt3b, E330034G19Rik, Ide, Hibch, Aebp2,
Cdx1, Aurkb, Sele, Tmem208, Dctn6, Gm8206, Nop14, Ciao1, Casp6, Nedd4, Or4d2, Fam53a, Bscl2, Ttc27, A330070K13Rik, Cyfip2, Krtap10-34, Slc68a2, Ano1, Hnrnpul1, Psme4, H2ac20, Prrt1, Sh3gl2, Tmem190,
Cebpb, Aqp12, Or7e178, Cyp2a5, Samhd1, Snorc, Rabep1, Dchs2, Skap1, Col11a2, Ccer2, Mcts2, Pik3r3, Pacc1, Castor1, 1700031F05Rik, Gja1, Ago3, Gprasp1, Atp5f1c, Kmt5b, Arrdc3, Tsr3, Ddx3x, Lipt2,
Stab1, Tnfrsf13c, Hnrnph2, Tmprss3, Tbc1d8b, Sike1, Pik3c2b, Twist1, Prps2, 1810062G17Rik, Ankrd54, Cltc, Stfa2, Bmpr1b, Or52m2, Csrnp2, Tspyl3, Spidr, Mmp1a, Socs3, Mertk, Phf14, 1700029H14Rik, Hsdl2, Slc9a5,
Tex50, Hace1, H2-Q1, Cela2a, Kcnab1, Nrip3, Klk1b27, Naalad2, Tob2, Snx7, Lypd9, Uggt1, Tacc3, E2f5, Inha, Dlx2, Ipp, Oxct1, Psmd2, Nfu1, Kcnip2, Psmc6, Nup188, Trpv3, Ift56,
Elavl3, Mthfd2l, Unc119, Abcd2, Hells, Inpp5b, Pkd1, Dppa1, Sla, Tacr2, Or1p1, Abca7, Tyro3, Fbxw7, Fads3, Gsk3b, Lrriq3, Zfp784, Or5d41, Vwc2, Jade1, Gm9996, Ezr, Serpinb7, Lgals1,
Syt11, Prss46, Rpl36-ps4, Sst, Unc119b, Tnnt2, Lao1, Ear10, Use1, Lefty2, Gm11110, Plcl2, Ldlrad3, Tex13a, Frmpd3, Gstt3, Mis18a, Ly86, Syndig1l, Tmprss11a, Serpini1, Cpox, Cpne4, Gm12185, Nip7,
Ryr2, Cd2bp2, Plod3, Fbxo9, Or7a35, 4921513I03Rik, Olfml2b, Exph5, Ddn, Sec61bl, Vgll2, Cdc50b, Sall3, Gm10295, Ifit1bl2, Pten, Aicda, Zdhhc23, Trim9, Ckm, Iqcb1, Sncaip, Cyp2a4, Gli1, Odf4,
Crtac1, Hnrnpa3, Or4c103, Pax2, Ssbp4, Or5j3, Or8d1b, Pon3, Mfap2, Idua, Scrt2, Rasa3, Ncan, Med12, Lmo2, Gm266, Atp6v0d1, Cst8, Pgpep1, Nfya, Ankub1, Stard10, Gm21973, Tnfrsf25, Cog1,
Sycp1, Uba6, Osgin1, Cimap1c, Slc2a4, Ctse, Gemin7, Fbxw25, Cd1d1, Nptx2, Or5af1, Vmn1r194, Cpped1, Sepsecs, Mag, Rps6kl1, Prkab2, Ppp1r3c, Csn2, Ppa2, Glmn, Lamp3, Trp53i13, Slc15a2, Nfkbid,
Nyap1, Tcf4, Or6k14, Ttc13, Eed, Dus4l, Cimip3, Cisd3, Tmem222, Doc2a, Or6p1, Osm, Olfr301, Fads6, Hnrnph3, Sgk3, Gm20662, Gm9776, Klhl11, Gpn3, Bub3, Coil, Hcfc1r1, Nipal1, F2rl3,
Rfpl4b, Or14a257, Pgghg, Slc44a5, Zdhhc13, Ttc5, Trip12, Nr5a2, Tnfsf9, Fbxo4, Zfp516, Atxn10, Agmo, Pecr, Wdpcp, Pla2g4a, Hdhd2, Cidec, Efcab15, Or4f56, Gon7, Tmem236, Garin5a, Trbj2-5, Skida1,
Gata4, Thap3, Serpina11, Gamt, Igkv6-13, Plppr2, Pzp2, Coro1a, Or8g30, Yipf3, Gask1b, Or2m12, Or12d17, Gm9837, Polr3a, Pirb, Or10ag57, Fbxl22, Sytl1, Or10ag59, Il2rb, Myh14, Slc27a1, Crisp2, Ess2,
Dmtn, Chrnb1, Prg4, Armc7, Syde2, Dpyd, Tmtc3, Prpsap1, Cenpl, Akr1b1, Tomm40l, Ccdc121rt2, Fbxl4, Or6z3, Fam161b, Fhl2, Fus, Cep152, C1ql3, Epha8, Phactr1, Dnajc3, Ifit1, H2-T3, Chmp6,
Topbp1, Arhgap30, Chil4, Lrrc37a, Plekha1, Slc6a5, Zfp641, Pdzd4, Vim, Naa35, Gas2l3, Efnb1, Spaca1, Serpina3m, Mrpl41, Or6c208, Cma1, Tstd2, Hras, H2bc7, Cox19, Syt5, Slc25a41, Cldn34b3, Plk2,
Zfp747l1, Col6a4, Vmn2r53, Scarf1, Fgfr3, Dync1li1, Kctd8, Yif1b, Ackr3, Hoxc5, Casc3, Gnpda1, Spem1, Hrh4, Ubap2, Cd300lf, Slc6a3, Lcmt1, Prss39, Trbj2-4, Bcan, Ccn4, Trip6, She, Vsig8,
Cyrib, Caprin1, Eaf1, Nrip1, Chrna1, Ermp1, Or2n1, Mtmr1, Parl, Ctxn3, Polr2m, Dbnl, Zfp609, Nrdc, Naa38, Atp8b4, Rrh, Nutm1, Mterf1a, Gle1, Rad23b, Tac1, Gm14548, Il17a, Btnl10,
Tcaim, Prx, Adamtsl4, Acox3, Sqle, Poldip2, Pik3c3, Or1j21, Arfip1, Dhx33, Ca14, Vps37a, Pgrmc2, Or56b34, Hspa14, Pnrc2, Fam228b, Fam170b, Nploc4, Sdhaf3, Tmem98, Prr3, Ncbp3, Klra7, Hsfy2,
Drgx, Dnah7a, Serpinb9g, Meiob, Rab30, Rpl34, Pde1a, Sprr4, Igkv9-124, Aasdh, Mc3r, Nap1l4, B3gnt5, Hyi, Matn2, Bola1, Slco2b1, Telo2, Zfp365, Mal2, Rps17, Hvcn1, Chst15, Nipsnap3a, Cdc23,
Nsl1, Itih1, Pafah1b3, Gm11992, Zfp59, Ankrd61, Morn1, Plekha6, Dusp10, Cyp8b1, Trbj1-1, Fkbp11, Slc41a2, Rpp25l, Fndc3b, Sox7, Ngp, Igkv3-1, Pdgfa, Abhd3, Gm1330, Cib2, Oas1e, Ackr1, Lamtor4,
Gng5, Zfp39, Tnni3k, Rxfp1, Rtraf, Atic, Lman1, Araf, Hacd2, Smad6, Slc35d2, Gramd2a, H2-Ob, Fut10, Or2t35, Apba1, Rps6ka3, Cd22, Set, Ssh2, Tfdp2, Ccdc30, Klf17, Gm4792, Cxcr4,
Gtf2h5, Myh4, Bcl7a, Gkn1, Prpf38a, Grid1, Or5a3, Eaf2, Id2, Slc4a9, Kdelr3, Ppp6r3, Golm2, Mier2, Rusc2, Aida, Hp, Mettl21a, Adcy2, Ephx3, Chordc1, Kcnq4, Pvalb, Elobl, Zpr1,
Lrsam1, Cr1l, Ormdl1, Tmed2, Kif2b, Ctnnd2, Apex1, Trpc3, Ofcc1, Or6f2, Alg13, Gm11444, Rpl6, Gp2, Ftl1-ps1, Mical1, Hypk, Il1r2, Epm2a, Krtap4-26, Krtap10-4, Eri1, Or5b102, Fbl, Tmbim6,
Pkib, Zfp667, Pfkfb3, Eras, Serpina9, Foxp1, Aqr, Gm527, Vmn1r9, Pou2af1, Sntg1, Cgrrf1, 5530400C23Rik, Prmt8, Setd1b, Themis, Slc30a3, Or10w1, Adgrv1, Tha1, Or5al7, Camkv, Acad8, Gng2, Or11l3,
Cdk18, Or13a20, Adora3, Tep1, Mms22l, Pira13, Wdr62, Xrcc1, Ido2, Sstr1, Fgfrl1, Lyz2, Or4c118, Dr1, Or4a15, Gal3st1, Rnf31, Ahsg, Rplp0, Abcb1a, Ldhb, Elf4, Ddit4, Cd300ld3, Tmem252,
Gm10800, Pcna, Tars2, Ccn6, Or1x6, Tas2r13, Thtpa, Hdx, Man1a, Acacb, Mphosph8, Cyp1a1, Hs2st1, Trf, Sort1, Prl2c3, N4bp2l1, Slc25a24, Npc1, Glt1d1, Crebl2, Atad5, Pom121l12, Slc18a1, Gm10271,
Nucks1, Slc16a6, Srsf11, Ctsg, Stk4, Dag1, Slfn2, Oas1g, Ndufa12, Epha10, Vps13c, E2f3, Get4, Or1e34, Rpl28, Gm28778, Gm5414, Per1, Zfp277, Zfp523, Gp5, Zfp236, Spam1, Babam2, Smpdl3a,
Defb21, Inpp5e, Thrb, Ankzf1, 2200002D01Rik, Gm10941, Smarca1, Rps27, P2ry2, Svbp, Tbccd1, Wsb1, Brat1, Hcn1, Ttc34, Rragd, Smyd5, Casd1, Cd300ld, Scara5, Or12j3, Nrn1, Ciart, 1700025C18Rik, Gfy,
Tgfa, Me3, Gdf2, Uqcrc1, Gcnt2, Gm21976, Endod1, Cryba4, Msx1, Skint9, Asnsd1, Tollip, Raet1e, Tbc1d24, Ddhd2, Gstm6, Igdcc3, Nt5e, Pdcl3, Syngr4, Gclc, Sertad3, Smurf1, Nsmaf, Pan3,
C2cd4b, Lrp4, Tmem214, Ncln, Atp8a1, Ereg, Psmd8, Brca1, Lima1, Dynlrb2, Them4, Ankrd23, Perm1, Krt82, Mtnd2, Ulk3, Spdl1, Espn, Smim43, Plpp2, Oprm1, Or1r1, Hyal3, Pate12, Crx,
Cyb561d1, T, Rpl13a, Kcna1, Tmem269, Proser2, Armh4, Cfap44, Abhd15, Got1, Rpl7, Zfp956, Gdf5, Cenps, Rnf113a2, Bbc3, Ighv1-58, Fpr3, Hcfc1, C1s1, 9430097D07Rik, Rnd2, Pbld2, Or6n1, Prkci,
Nmb, Isg20l2, Pdlim2, Plvap, Zfp341, Pgbd5, Plagl2, Slco4a1, Taf15, Zfp980, Abtb1, Eif4e2, Cd55, Kif5a, Sdc2, Ccdc13, Npm2, Noxred1, Ucp1, Pbsn, Phf20l1, Erich5, Tsn, Ca6, Trim44,
Sec61a2, Rab3gap2, BC051019, Dynlt3, 4930516K23Rik, Slc6a15, Mrpl15, Nr5a1, Glce, Ggnbp1, Bhlha15, Mrps2, Nlrp9a, Zfp105, Fstl5, Crybb2, Prss3l, Mcoln2, Sat2, Ilrun, Mthfs, Mier3, Igsf5, Zdhhc19, Foxn2,
Ift81, Pcyt2, Or5b112, Acadsb, Cbl, Arhgef19, Arhgef33, Cln3, Clec7a, Osgepl1, Tanc2, Tspan1, Cdkn1b, Ly96, Myh9, Socs6, Ccne2, Msh6, Krtcap3, Zkscan6, Ihh, Siae, Birc3, Dcaf6, S1pr4,
Bglap3, Iffo2, Or7e168, Ddx20, Cd83, Isl1, Mgam, Kcmf1, Rnf166, Timm50, Fzd6, Dhx9, Lrfn4, 1700013D24Rik, Glipr2, Fndc3a, Ugt1a2, Cnr2, Kcng2, Xtbd1, Nol3, Psmd13, Qser1, Copz2, Snai2,
Col16a1, Eif3j2, Adam30, Slitrk3, Mmaa, Tmem52, Cd300lg, Gm10192, Map3k15, Proser3, Mpp3, Styk1, Cdc25a, Zdhhc7, Fyn, Nrros, Stkld1, Lamc2, C3ar1, Oxr1, Gm1043, Gsdmc, Ly6g6g, Togaram1, Dctn3,
Pcsk1, Or55b3, Kidins220, Shtn1, Rassf10, Klhl40, Lyve1, Mnx1, Ntrk1, Krtap4-23, Psg20, Orm3, Cited4, Lamp5, Gfm2, S1pr3, Tmem170, Kdm2b, Lamp2, Slc37a3, 4930522L14Rik, Pgr15l, Ptbp3, Papss1, Tmed10,
Or4x11, Vapb, Hps6, Spats2, Fate1, Fgf16, Bpifa3, Pdpk1, Galnt6, AA474408, Ttc14, Ngrn, Nfkbib, Sv2b, Ces1c, Cops3, Zfp711, Garnl3, Otud7b, Gm3558, Akt3, Hnrnpl, Cd101, Ptx4, Pik3c2a,
Cpb2, Cplane2, Ighv1-42, Psg16, Ica1, Tcte2, Or8g53, Stx7, Zfyve28, Pak3, Vmn1r68, Rpp25, Snrnp70, Nras, Rcl1, Tnfsf13b, Zfp563, Gjc2, Tph1, Mettl16, Rpl10l, Zfyve27, Krt1, Borcs7, Myct1,
Vcam1, Zfp28, Sntn, Tns2, Mif4gd, Gm28038, Ndufb3, Eapp, Bag1, Gsg1, Septin1, Mtch1, A530016L24Rik, Cacng5, Madcam1, Adipor2, Gmcl1, Or6d12, Adgrg6, Zhx3, Clrn1, Adam8, Mapk12, Vgll1, Asb6,
Pik3r1, Cdk5r1, Itgb1bp2, Sipa1, Pals1, Tceanc, Bpi, Cops6, Lyrm1, Lgi3, Sapcd1, Esp36, Eng, Elavl2, Dipk2b, Zfp395, Bmp7, Hspa5, Ercc2, Slitrk2, Rnf216, Abcd3, Atp6v0e2, Trpc7, Zdhhc11,
Misp3, Mrc1, Polr1c, Plekhb1, B4galnt2, Gpr39, Sparcl1, Gatd1, Klk1b3, Rassf7, Gcc1, Pinlyp, Glrx, Kitl, Snx17, Nup42, Hmgn3, Gzf1, Ufsp2, Hrct1, Rbpms, Slc2a1, Slc25a36, Filip1, Wdsub1,
Mmp25, Il1b, Timm13, Tubgcp6, Or51m1, Gpr160, H1f1, Mgat3, Marcksl1, Fmo6, Fshb, Gm3086, Rap1gap2, Tlnrd1, Ankrd13b, Fam47e, Acat3, Prkn, Snap23, Ankmy1, Stra8, Ctsll3, Or8b35, Slc26a10, Dimt1,
Lrrc72, Nuggc, Cxcl11, Gde1, Gm14496, Rapgefl1, Krtap4-27, Mpp2, Prpf39, Zfp408, Fcgr4, Trbj2-1, Kank4, Rgs16, Cep83, Ssr3, Cstad, St8sia1, Tspan15, Edil3, H2-T5, Hnrnpll, Gm17455, Slc38a6, Myo5c,
Nptxr, Ugt1a8, Anapc1, Slc16a9, Cxcl9, Ndufb11, Pcmtd2, Mon1a, Serpina3c, Terf2, Ddx59, Npepl1, Tbc1d32, S100z, Palm3, Ercc8, Arf3, Traj13, Zfand3, Itgb3, Ulk2, Vmn1r64, Fchsd1, Muc20, Ecsit,
Slc25a14, Akr1c21, Cdkn2aip, Cela3b, Exosc7, Anks3, Batf2, Vmn1r26, Inpp5a, Serpine2, Caap1, Prc1, Tecpr2, 1700009N14Rik, Pik3cb, Kpna3, Ttll9, Ighv1-24, Yy2, Serpine3, Sgms2, Aldh5a1, Cldn18, Pdik1l, Gkn3,
Eif4a2, Ric8b, E2f4, Glipr1l1, Cadm4, 4930447A16Rik, Sypl2, Ap4s1, Slc10a4, Zfp788, Vip, Fam228a, Lat, Angptl1, Pus3, Gm2042, Tcl1b4, Mep1a, Tfap2b, Srek1ip1, Atp13a2, Fap, Stoml1, Gpr65, Gm28845,
Tnip1, Spata17, Sacm1l, Anxa8, Sema5a, Inhbc, Galnt4, Samd10, Tmem158, Samd12, Ube2q2l, Tcstv1b, Polr1f, Tpd52l2, Or51f1, Fgd5, Cd63, Bend4, Dgkq, Map3k10, Mark4, Arhgef18, Ctbs, Rasgef1b, Meis3,
Fkrp, Fam193a, Zc3hav1l, Nmu, Arhgap26, Rab22a, Rcn2, Tmem54, Sec16a, Pou5f1, Supt16, Nrm, Cd151, Tmem14a, Aunip, Fam184a, Slc1a4, Il10rb, Ccz1, Stx16, Prickle3, Hnf4a, Armcx3, Cyp7b1, Csnk2b,
Spata6, Nceh1, Klf9, Lyst, Muc17, Grm5, Tmx3, Zfp950, Sorcs2, Lama1, Eml3, Lat2, Itpk1, Or5b117, Cacng2, Plpp3, Cryab, Gm9821, Lst1, Hoatz, Casp8, Barhl1, Plxnb3, Snx5, Lztr1,
Mrpl14, Nipsnap3b, Yeats4, Clip2, Tmem95, Myoz3, Pltp, Klra9, Phf11, Camk1, Glipr1, Zfp263, Rps6kb1, Klhl24, Igsf21, Lmtk2, Cfap221, Rab3c, Dynll1, Iglv3, Irf7, Lamb2, Wdr41, Slc10a4-ps, Ddx43,
Hscb, Dnaja1, Or2w3b, Kcnc4, Dffb, Tc2n, Zbtb12, Tapbp, Pbx2, Kcnd1, Cpt2, Hecw2, Glul, Tprg1l, Pbx1, Ndor1, Ttc41, Zkscan4, Nxpe5, Igkv12-38, Mcoln3, Fundc1, Reps2, Or2h2c, Or5d39,
Rnf182, Cdkn2a, Mrpl49, Ajuba, Abca16, Sgsh, Or5w15, Tex9, Prss21, Hat1, Ttc9c, Rab38, BC035044, Mrpl39, Cfap161, Chil6, Aurka, Pak1ip1, Pcyox1l, Arhgap40, Dusp11, Arfrp1, Top2a, Cobl, Trnt1,
Lgals7, C1qtnf6, Ccdc89, Pwwp2b, Alpi, Grip1, Slc4a1ap, 1810049J17Rik, Sema3c, 2810408A11Rik, Kiss1r, Or4c120, Wfdc21, Tssk6, Tas2r105, Tfeb, Pdhb, Ebf4, Krt74, Arl9, Chst8, Trafd1, B230104I21Rik, Cnot3, Or9k2b,
Parp16, Poglut1, Kif18a, Cdh5, Asb8, Gtpbp3, Bmpr1a, Tyw3, Slc26a2, Trim40, Amotl1, Amy1, Uba5, Or4c112, Fbxo16, Slc12a3, Scara3, Cdk8, Syk, Spin1, Ttc23l, Or2ag1b, Cmtm3, Cers4, Lamb1,
Ube2j2, Spata20, Or1e1f, Fgf10, Cyp26b1, Asah1, Sbds, Pex7, Ankrd35, Hacd1, Pcdha8, Sh3kbp1, Xpo5, Mov10, Grhpr, Nars1, Gtf2ird2, Antxrl, Hoxa2, Wdr12, Bche, Plat, Ptk2, Paqr9, Cacna1i,
Cilp, Vmn2r105, Ccdc107, Panx1, Zfp423, Abca3, Gnb2, H2ax, Or4c11, Wfdc15b, Azgp1, Strn3, Trcg1, Smcr8, Gsta3, Sp6, Trav13d-4, Dock3, Il5, Zfp3, Dok4, Gpr22, Ighv8-4, Dok2, Dok1,
Rab8a, Serac1, Tnfaip2, Arl16, Ccdc85c, Pggt1b, Zfp963, Parg, Ntsr2, Pank1, Syngr2, Khnyn, Hoxc13, Ppia, Gm28230, Rp1, Exosc5, Hoxa11, Usp42, Tssc4, Surf6, Mymx, Pck1, Ca10, Gm17175,
Pld1, Ifi35, Cd24a, Wap, Thy1, Cd164l2, Cdca4, Gucy2c, Plbd1, Kcnip1, Pla2g4f, Spc24, Kcna2, Tbp, Cacna1e, Cct3, Ndufs4, Mat2b, Bean1, Mgp, Sorbs3, Asap2, Nfatc2, Or5k14, Coa4,
Aldh1a1, Cct8, Muc2, Prickle1, Tas2r106, Jmjd6, Zc3h7b, Arhgap15, Slc9b2, Cmtm2b, Cct5, Tex19.2, Cyb561a3, Vmn1r88, Ppip5k2, Evi2a, Bap1, Gm17622, Hagh, Tnfrsf19, Mroh8, Kars1, Mex3d, Ighv13-2, Cdca2,
Ngdn, Hmg20a, Ptpa, Col11a1, Marveld3, Sem1, Rundc1, Eif5a2, Ankrd1, Shmt1, Pars2, Kif1c, Atl3, Il12rb2, Or10h28, Plch1, Trpc6, Fam234b, Cabp1, Clec12a, Rhbdf2, Thsd1, Krtap19-3, Rarres2, 1700128F08Rik,
Snx12, Slc32a1, Anapc10, Kcnk1, Vmn2r124, Iglj1, Zfp771, Mitd1, Cfhr2, Hdac7, Gm28308, Gcdh, Ifi44l, Gip, Jmjd4, Commd6, Ptpn7, Klf4, Megf8, Mpzl2, Ugt1a1, Calb2, Ppp1r14d, Pcdhb13, Or4k52,
Myo9b, Sis, Gm9958, Krt4, 5330417H12Rik, Rbmx2, Esr2, Siglech, Iglc2, Dnaaf11, Spef1l, Nrgn, S1pr1, Slc38a7, Vhl, Arap1, Tipin, Gsx2, Tnik, Ighg1, Retnlb, Nsrp1, Vwa2, Vrk2, Mea1,
Dennd1b, BC025920, Stk3, Ankef1, Stk32a, Mylpf, Golim4, Adap1, Pex26, Mapre2, B3gnt9, Smc5, Tada2a, Trav6-4, Nampt, Cd248, Myo3a, Jun, Oard1, Eya2, Foxred1, Qtrt2, Impact, Cnrip1, Prkx,
Zfp597, Tafa5, Apob, Fam178b, Strn, Acsf2, Ark2n, Prrt1b, Rbm28, Gm9978, Tmem87a, Syncrip, Or8b12b, Enox1, Rab3il1, Adcy4, Ms4a3, Erlin1, Nrbp2, Arap2, Sirt3, Taar8a, Uchl1, Rapsn, Ccnj,
Ankrd48, Atad2, Espl1, Copg1, Fads2, Sack1a, F12, Nxt2, Or4f4b, Dlgap2, 2210016L21Rik, Rims3, S100b, Or52e15, Inka1, Wdfy1, Rnf114, Nudt4, Gpr174, Krtap19-2, Zmiz2, Trip13, Gm20431, Zc3h18, Foxl3,
Cd80, Taf4, Gm4791, Usp33, Cks1b, Fkbp3, Dagla, F2rl2, Alox8, Wbp1l, Tada2b, Adam15, Eif3b, Gmpr2, Col23a1, Cnih4, Pax9, Bcl6b, Map7d1, Pde12, Or10al6, Septin10, Gpr63, Grin3a, Vnn3,
Tnip3, Mcm10, Dus1l, Ccr1, Smim13, Shoc2, Adam5, Or52d13, Hic1, Anpep, Map7d3, Gadd45a, Chrm2, Ahdc1, Tgif1, Fetub, Trav6-1, Ghdc, Ncald, Pramel48, Gpm6a, Zfp946, Cdh9, Gdf10, Vta1,
Rec8, Tmem52b, Slc4a2, Gm525, Tmem91, Nr3c2, Map2k2, Slc25a15, Or2c1, Aadacl3, Brd1, Tm9sf1, Gm17190, Jkamp, Hmgcll1, Slc35b2, Ano4, Krtap6-3, Grb2, Myf6, Abcb1b, Smad2, L3mbtl1, Rcc2, Vps26c,
Hap1, Actr2, Slc39a7, Auts2, Zfp280b, Myo5b, Psma1, Rbms2, Ttc4, Ffar3, Ric8a, Itih4, Rps19bp1, Haus7, Bcat2, Notch1, Lrrc58, Rab5b, Sp140l2, Prokr1, Tlr6, Ralbp1, Agpat5, Smco4, Adgrb3,
4930556J24Rik, Col6a1, Ppargc1b, Ighv6-7, Pcdhga1, Tpx2, Atox1, Fgd6, Ptbp2, Zfp384, Traj44, Kat5, Ifi30, Fhad1, Gm9922, Irf9, Or6c205, Flnb, Trbv3, Taf7, Anapc16, Clec4d, Qprt, Postn, Vmn2r88,
Nudt22, Traj57, Creb3l4, Coxfa4, Mmp10, Arid5a, Isyna1, Slc25a11, Lrrc55, Slc47a1, Ppp6r2, Slc60a2b, Faxdc2, Gdf11, Gm867, Adarb1, Tmprss11f, Flrt1, Ndufa6, Nkx2-5, Fam221b, Cd84, Slc25a51, Clec16a, Ttll12,
Lrrc19, Coprs, Fn1, Slco5a1, Scrn1, Txnl4a, Cox10, Ppig, Map3k1, Lkaaear1, Clk2, Lipe, Gm10654, Trmu, Ank2, Ech1, Rfx7, Ccdc9, Sec24c, Slc45a4, Aspm, Snai1, Trbv1, Jaml, Ppl,
Spc25, Tsga13, Gm17268, Gpt, Igkv1-135, Emilin3, Kcnn1, 4930503B20Rik, Psma2, Ube2ql1, Vasp, Tbx2, Mrps9, Nfyb, F10, Tbc1d10c, Susd2, Cela1, Kcnb2, Rnf5, Phox2a, Trarg1, Trav10n, Traj53, Il17rd,
Sntb1, Desi2, Gm10961, Ccdc122, Fdft1, Psenen, Gosr2, Vmp1, Rasgrp2, Rnase4, Thbs3, Jade3, Abcg4, Or5d43, Timcc, Adam33, Phf20, Wnk1, Tpm3, Ift57, Pcdhgb4, Arhgef9, Gm20449, Mettl24, Ly6l,
Trdc, Krtap4-24, Epha4, Uroc1, Cyp2c50, Ap3b2, D2hgdh, Mmadhc, Kifbp, Rftn2, Trim36, Scaf4, Caskin2, Isca1, Mrpl4, Dand5, Msmb, Dennd1a, Wdr73, Otc, 1700013G24Rik, Pals2, Fbxl21, Cntnap2, Vmn1r181,
Rpl23, Gck, Tbx3, Or7h8, Yod1, Or4c10, Khk, Slc26a9, Slc25a44, Twf1, Msrb3, P2ry1, Tcea2, Vmn2r66, Hspa1a, Rab42, Smad9, Cmbl, Cct2, Dusp21, Atp1a1, Pla2g5, Gm11037, H2az2, Irf5,
Kcnab3, Stil, Manba, Mast2, Bmyc, Rhob, Cox6a1, Fam185a, Spdye4c, Gjb6, Med22, Polr3f, Gpi1, Foxl2, Zfp772, Piwil1, Cbr4, Fam107a, Or51q1, Ndufc2, Txndc11, Il20ra, Pnpla8, Rps4x, Maged2,
Dpep1, Fam174a, Dsg1b, Hoxb2, B4gat1, Ccr6, Sall4, Krt88, Epha6, Ddx39b, Fbxo6, Kctd21, Sanbr, Rasd1, Mtbp, Morn4, Serpinb3d, Nle1, Card9, Zfp825, Trem1, Ccdc60, Ccar2, Scn2a, Tysnd1,
Zfp691, Gm2a, Dnajc17, Lrrc4c, Ap4e1, Luzp2, Col9a2, Rgp1, Cyb5d2, Cmtm4, Syngr3, A4gnt, Ubxn1, Arf4, Ecpas, Gbp8, Inava, Dnajc5, Gm9918, B430305J03Rik, Trappc8, Rpf1, Sash1, Krt16, Lalba,
Wdr46, Ndufs6, 1700034E13Rik, Pes1, Dnaaf2, Cbfa2t2, Usp13, Hint3, Ucn3, Oxgr1, Rad54l2, Cenpn, Snf8, Cmklr1, Prex1, Nectin1, Rrbp1, Cmc4, Ankra2, Cxcl1, Mrpl37, Brox, Syde1, Duxf4, Rgs10,
D330020A13Rik, Cntnap1, Tnfrsf9, Obsl1, Acsf3, 4933411G06Rik, Ttyh2, Rgl1, Itsn1, Or4d1, Ifitm1, Cybc1, Scaf11, Atp2b1, 1700012B07Rik, Nrbp1, Bsx, Adgre4, Npy5r, Kcnab2, Dnajc11, Tmt1a3, Ak2, Cep250, Slc25a30,
Cyp2f2, Tagln3, Gprin2, Cx3cr1, Muc13, Fhl1, Upf1, F2, Dym, Scx, Mzt1, Dpy30, Muc19, Ighv1-63, Ddr2, Vcp, Rflna, Fancd2, Pum1, Sorbs2, Slc22a15, Lap3, Il31, Rgs11, Mtcl1,
Coro6, Tecta, Gemin8, Rnf41, Omt2b, Khdrbs3, Pnma8a, Dek, Slc25a31, Fancl, Smc6, Rps26, Or4c11b, Raph1, Or1d2, Alx1, Gm17409, Kcns3, Snx14, Ophn1, Hck, Msantd3, Hormad2, Creb3l2, Terb1

Transcription factor: Spi1 (Spi-1 proto-oncogene)
